# mitochondrial unfolded protein response

Organism: Gallus gallus
Source: Gene Ontology annotations
Aspect: biological process
Evidence codes: IBA biological aspect of ancestor; IEA electronic annotation

The series of molecular signals generated as a consequence of the presence of unfolded proteins in the mitochondrial matrix; results in transcriptional upregulation of nuclear genes encoding mitochondrial stress proteins.

Genes annotated directly (2):
- ABCB10 (ATP binding cassette subfamily B member 10): involved in, IEA
- HSPD1 (heat shock protein family D (Hsp60) member 1): involved in, IBA

Identifier: GO:0034514
Synonyms: mtUPR
Parent terms: is a cellular response to unfolded protein
